microRNA: rco-miR398a
Species: Mus musculus
Database: DIANA-TarBase v9

Targets supported by HITS-CLIP (2):
Irf1, Idh1
